Transcription factor: RFX5 (regulatory factor X5)
Species: Homo sapiens
Database: ChEA3, ReMap ChIP-seq library
Content: genes near the strongest ChIP-seq peaks of the factor, merged over experiments

Putative targets (1454):
BTN2A2, PSMB8, PSMB9, PSMB8-AS1, TAP2, TAP1, BTN3A1, BRD2, HLA-DMA, BTN3A2, APOC1, CA11, APOE, AHNAK, HLA-DMB, DBP, BTN3A3, MIR6747, CCND1, ZNF784, BTN2A1, ZNF865, EEF1G, MKNK2, ZNF580,
NTN5, FIZ1, ZNF581, KDM6B, ZNF672, HLA-DOB, PER1, ZNF524, MXI1, ZNF692, SOX12, CD74, JUNB, APOC4, APOC4-APOC2, VAMP2, MIR5684, TMEM107, SNORD118, HLA-DQB1, MYBPC2, CCDC106, TPP1, HLA-DOA, HLA-DQA1,
TAF10, UBC, BBC3, BORCS6, HLA-DPB1, CIRBP, MIR5188, MIDN, APOC2, RPL18, CCDC9, SPHK2, TOMM40, HLA-DQB1-AS1, SSC5D, TMEM88, SH3BP5L, PRDX2, MIR3124, NAT14, HLA-DPA1, TSEN34, MBOAT7, BTBD2, H4C1,
H4C2, ATP5F1D, H3C1, CYB5D1, NRSN2, MIR6883, CIRBP-AS1, CIC, TUT1, ILK, RRP8, NRSN2-AS1, FLYWCH1, MIR3190, SACK1E, HLA-DRA, MNT, SMARCD2, H3C2, PTMS, H1-1, LTO1, TMC4, ZNF628, H2AC4,
RNASEH2A, SPIB, ERF, SBK2, MLF2, ZMYND8, FOSB, CBARP, SRF, MOG, HSF4, B2M, AMPD3, FLYWCH2, PATL2, PIGO, PRR7-AS1, TRADD, RBM42, ADM, FBXL8, TRIM69, PRR7, KMT5C, STOML2,
RAB4B, RAB4B-EGLN2, IGFLR1, HAUS5, FAM174C, HLA-E, NOL3, TMEM150B, WDR81, MIR22HG, MR1, LENG1, PSENEN, U2AF1L4, ERCC1, GASAL1, SPACA4, SDF2L1, FANCG, GSK3A, RNU6-317P, MIR22, RPS9, ARID1A, HSPB1,
PIM2, GATAD2A, EMC9, TRIB3, ZCCHC3, LAG3, NR1D1, RNU6-927P, LIN37, PSME1, DDIT4, ARRDC3, ARRDC3-AS1, SBF2, MIR7703, SBK3, MIR301B, MIA, MIA-RAB4B, FITM1, MIR130B, AURKB, H2BC3, PIK3R2, CLPTM1,
ZNF579, PPP2R5D, HEXIM1, NRL, POLR2G, ZBTB3, DDIT4-AS1, TLCD2, IL12RB1, DBN1, RNF31, DCAF11, U2AF2, TECR, VCP, BCAT2, IFI30, PSME2, ZBTB7B, SHC1, MAST3, CKS1B, KMT2B, PEX6, H3C3,
MIR4258, CUL9, TSPYL4, DSE, LINC02569, LTBP4, LINC01273, CEBPB, MTA2, YIF1A, PTOV1-AS2, MYH14, FTSJ3, ETV2, PLK3, TBC1D17, TAF6L, MATCAP1, CHD2, MIR3175, CEBPB-AS1, ISOC2, EGLN2, DYNLT4, LENEP,
FLAD1, OTUD5, C1orf35, HLA-DRB1, MIR3620, PYGO2, TMEM151A, SLC35A2, WBP1, ARF1, STX6, PNKP, ID1, H3C4, AKT1S1, RN7SL473P, H2AC7, H2BC7, HMGN4, MIR639, SESN2, BTBD19, PPM1N, FCHO1, GABBR1,
DNAJB1, TOB2, HEXIM2, MIR4749, CCDC116, PLCD3, TLCD3B, NEU1, INO80B-WBP1, B3GNT9, INO80B, HSPB6, RNU6-722P, ALDOA, PROSER3, TRIM7, ACBD4, MRPL55, H4C5, MRPL49, MARCHF9, MIR3193, RN7SL600P, FAU, ZNHIT2,
PTOV1-AS1, RNF208, PBXIP1, CYSRT1, CDK4, PTOV1, PDE4A, PSMC5, AGAP2, LRRC20, NDOR1, TMEM203, RHOF, CHASERR, MIR1181, SULT2B1, TTC9C, MPV17L2, ATP5IF1, TPRN, FOS, MOGS, LINC01089, ACTMAP, CNIH2,
RNF224, YDJC, C20orf96, SNRPA, MIR6751, SETD1B, SERTAD3, PHF1, PDCD4-AS1, HNRNPUL2-BSCL2, HNRNPUL2, PDCD4, RNU6-487P, TRIM41, MIR4638, TYK2, COX6B2, HCG27, DDB2, SYVN1, ADAMTSL4-AS1, ZBTB32, FOSL1, MIR4257, DDA1,
TMEM179B, RNU6-384P, RNU7-1, ABHD8, AGPAT1, H4C4, STX5, INAFM1, GSDMA, RNF5, C12orf57, CDC37, HSPA1B, COX6B1, SNHG32, TSPAN31, TM7SF2, SNORD48, KIFC1, YWHAQ, ANO8, SLC34A3, GTPBP3, MIR6748, CSNK1D,
CHMP2A, PDLIM7, SNORD52, DUSP1, TRIM28, MIR6833, FUT2, MIR6807, MAFG, MILIP, LINC00265, TMEM223, LRCH4, ID2-AS1, MIR6514, RNA5SP383, SERTAD1, LINC01962, FASN, PTPN6, RN7SL525P, RHOV, EXOC3L1, FBXO24, ASF1B,
PACSIN3, SRSF3, TOR2A, HNRNPA1, CBX5, ATOSB, ID2, ADAMTSL4, LINC02560, ZNF584, UBE2M, ESYT1, MZF1-AS1, ZC3H10, PEDS1, PEDS1-UBE2V1, AGER, SIN3A, RNF225, RNU6-283P, MALAT1, MCL1, BEST2, MIR4754, RPS5,
CCDC85B, SIRT7, DNAJC8, MIR6721, PTRH1, RTN2, CHMP4A, H2AC17, H2BC17, H3C12, STARD10, RBM23, PRKACA, PRMT5-AS1, MDP1, NXF1, RPS14, ROM1, SHKBP1, BTN1A1, AP4M1, PIP5KL1, IRF9, MCM7, RPL41,
MAFK, PBX2, FIBP, HLA-B, ARAP1, PSMD3, NFE2, EML3, COPZ1, SAP25, IER3-AS1, FLOT1, ZNF48, H2BC8, CUTA, LINC01970, H1-2, IER3, E2F4, IER2, STX10, H2AC8, PPIL2, CD248, TOB1,
GIPC1, PNRC2, NOXO1, GFER, TOB1-AS1, NFE2L1, RNU6-118P, MYL11, GPSM3, PMVK, TAFAZZIN, ZNF837, RTKN, TTC16, TSPYL1, TBC1D10B, MRPL53, ATG16L2, RN7SL380P, C11orf68, HLA-F, SCD, SYNGR3, DCST2, DRAP1,
DCST1, BTG2, EGFL8, DNASE1L1, GUK1, LINC01271, PCYT2, ZBTB45, BTG2-DT, MIR6745, PPP1R3E, DPM2, SEPTIN1, ENSA, RHOB, HOMEZ, SIX5, NEDD8, GMPR2, NEDD8-MDP1, FUT1, FGF21, LINC00324, RNU5E-6P, MIR4750,
RNU7-26P, BCL2L2, TUBB, PRMT5, ZNF775, TSSK4, PPP4C, TIMM17B, HSPA1A, HM13-AS1, SYNGAP1, PQBP1, SNORA70, COPZ2, KLF9, HSPA1L, MIR152, MIR6088, WDR74, RNU2-2, GARIN5B, MIR6891, RNF181, MIR5787, ACE,
CRIP1, ZNF213-AS1, EFNA2, MDC1, BTG1, VPS18, FTL, GNMT, GRIK5, KCTD2, LINC01619, RNU6-950P, RN7SL353P, ZNF574, BEST4, REC8, IZUMO1, BCL2L2-PABPN1, B3GAT3, DM1-AS, ATRIP, TEDC1, RNU6-362P, UBE2H, GNAI2,
H4C13, TUBB4B, ECSIT, RFX5, PCNA, H3C11, ARFGAP2, PCOLCE, ACADVL, MIR4530, CDS2, RNF187, LSM2, ZFP36, GREP1, MIR106B, PLEKHH3, MIR93, NEAT1, TSPYL2, MIR25, NPB, CDK2AP2, DLG4, PCOLCE-AS1,
ZFP57, ZNF526, PLEKHG2, MIR148B, PITPNM1, LMNA, LINC02875, TBX2-AS1, HLA-A, CYP27B1, LINC01766, GPR84, RAB5B, DEDD2, LRRC3C, SERPINE1, ZNRD2, ZNRD2-DT, PMEL, UBD, PINLYP, BHLHE40-AS1, TMEM231, FAM89B, RN7SL744P,
PPP2CA, AP5S1, MEX3A, KLF10, CREB3L4, BHLHE40, DDX41, DIDO1, MIR3661, VARS1, LRR1, CCDC51, TNFSF9, CLDN9, EHBP1L1, GID8, TMA7, LINC01220, TM9SF1, SUOX, SLC39A1, USP39, TINF2, POU5F1, RPS29,
XRCC1, MSL1, DOK3, YWHAG, MED29, PAF1, TMEM150A, COX14, SLC43A2, MIR6737, IRF2BPL, IPO4, HMG20B, MIR6800, CD4, VAMP5, ILF2, LINC01730, H4C9, RASIP1, TRAPPC9, DMPK, H3C10, TBX2, CTSW,
RN7SL833P, H1-5, PPT2-EGFL8, MIR324, GPD1, RNU6-502P, POLL, RAB1B, PRDM10-DT, H2AC13, PYCR1, PRDM10, HCG11, KANTR, TUBB3, H2BC13, PKMYT1, HES7, PPT2, SLC44A4, SSNA1, DHX34, ABT1, ANAPC2, TRIM26,
H2AC11, ALYREF, PRRT1, H2BC12, H2BC11, AGAP2-AS1, SPATA2L, VASP, H2AC12, TBL3, CNPY4, COPS6, EEF1AKMT3, TRAF3IP2-AS1, CRTC2, CD63, MZF1, REV3L, TAF6, NIBAN2, LINC02099, LINC00589, CDK2, MIR3143, H2AC16,
ANAPC11, H3C6, RPL13A, SLC16A6, PSORS1C3, MOSPD3, GJC2, TMEM230, ZNF213, DCST1-AS1, MFSD12, HCG25, SEMA3B-AS1, OVCA2, CNOT3, SEMA3B, RNU6-103P, DPH1, RPL10, TXNRD2, ZNF598, MIR6787, MIR4761, MRPL34, NPW,
IL11, CD7, RN7SL573P, ZNF77, CRIP2, VPS52, TEX9, RPS18, GPR108, ZNF653, H2AC14, WDR90, IRGQ, TRIP10, TREX1, COMT, RNU2-23P, H2BC14, LINC00910, ZNF576, RPS21, ZNF771, JOSD2, MIR6791, PPP1R15A,
MIR4680, ESRRA, RFX7, SRRM5, MAMSTR, CKAP2, TNFRSF12A, DACT3, ASXL1, METTL1, GDF11, TENT5B, PPP6R1, B3GALT4, RPL27, NXPH4, RNU2-4P, SELENOH, CNTNAP1, SNORD32A, MAP2K3, PPP1R3F, BCDIN3D-AS1, MBNL2, SLC25A25,
NAIF1, CLDN6, NCKAP5L, HMBS, SECTM1, RAB3A, LSR, RHOT2, SPRED2, RN7SL1, LAMA5, IFI35, ST6GALNAC4, PRR19, MRPL58, PITX3, RTN4RL1, ARAP1-AS2, RNU6-1137P, SNORD33, NF2, MIR4667, EHMT2-AS1, DACT3-AS1, ASPDH,
STUB1, GBF1, SNORD34, LTBP3, LRRC14, RECQL4, AP2S1, MIR1908, LINC02288, ELMO3, NFKB2, GPX4, REPIN1, CYB561, ADAM15, ARHGAP33, SNORD35A, RHBDL1, IBA57, IBA57-DT, TRMT112, PRDX5, SLC16A3, JMJD8, TP53INP2,
MYADML2, MYL6B, H2AX, PDXP, SLC11A2, TFAP4, VPS36, FUZ, OLMALINC, MED25, VMA22, ZNF3, PRRT2, TTC31, LINC01270, IMP4, CATSPERZ, JTB, CCR10, HSPBP1, AP1S1, DMWD, RN7SL219P, TESK1, LSM4,
ATP1B1, ATN1, ATP5PD, BRSK1, ARL4D, MIR132, MIR6872, CCDC142, SMARCD1, UBA52, ACTB, MIR212, CDKN2D, FKBPL, CFAP157, DVL2, MIR612, PKM, AMD1, GYS1, SCARF1, RHOD, MIR6873, RUVBL2, THOC6,
VPS9D1-AS1, PXMP4, RNF151, NABP2, EFEMP2, IFT20, RNF41, TNFAIP1, CALM1, POLR1C, PABPN1, HCFC1R1, EIF1, MBLAC1, PAFAH1B3, C3, ANKZF1, LRRC73, HLA-F-AS1, NHP2, PAGR1, ATG9A, CNN1, DNAJB12, MAZ,
TMEM184A, PFDN6, H4C11, C22orf39, TRAPPC6A, COQ8B, ITPKC, WDR24, BLOC1S3, BTNL2, PLEKHA4, WDR46, HIRA, PRCD, MRPS23, PNRC1, CNOT1, PA2G4, EMC10, C2orf68, TRAF4, RPS19BP1, BABAM1, FBXL16, NPR1,
MIR6834, MYL6, PI4KB, ZNF687, SEPTIN9, HIGD1A, BAX, DYRK1B, ZNF487, TMEM160, DDX20, MCRIP2, FLT3LG, KMT5A, MC1R, QPCTL, ACKR2, CDH24, SNRPD2, METTL26, CIMIP2A, RILP, KRI1, GARIN5A, MIR4692,
CHST5, SCAND1, ATF6B, TMEM190, HIC1, H4C12, SNORA78, MFRP, KCND1, PTMA, LINC02585, RALA, USHBP1, GRPEL1, MIR92B, MTX1, ANKLE1, DNASE2, SNAPIN, SNHG9, PNPO, PIN1, HNRNPL, SP2-AS1, H4C8,
PCK2, THBS3, RPS2, ELOVL3, UBALD2, TLCD1, RN7SL126P, EML2, MIR4666A, CELSR3, DRC3, H2BC21, TOM1L2, PHF23, RABGGTA, TXNIP, PARD6B, ZFAND2A, METTL27, H2AC20, USP2, PAQR4, SAPCD2, SLC33A2, CDC25B,
SLC39A5, USP3, CENPB, USP2-AS1, FAM76B, CPLANE2, CEP57, NANOS3, MAP3K14, TXN2, EIF4EBP2, ANKRD2, SNORD38A, PRPF8, ATF4, RN7SL836P, NDUFS8, RDH5, CREB3, MIR6730, DENND4B, LINC02139, H2BC15, TLN1, PRR3,
RPS11, BOLA1, H2AC21, H2AC15, G3BP1, SLC17A9, MYC, PTPN18, SHISA7, METRN, CNBD2, TBX6, MAPK7, CDC42EP4, GNL1, ZMIZ1, MIR6853, RNU6ATAC18P, MIR6784, VWA7, MIR642A, MIR6752, SESN3, MB, MIR4653,
RBM14, ABCB6, RBM14-RBM4, MUC1, ZMIZ1-AS1, NUMA1, SIK3, CHRNB2, FOXP3, ERRFI1, B9D1, TUSC2, CCND2, WFIKKN1, KISS1, PIGU, EMD, PRX, NEK8, SNORD22, ZDHHC5, H2BC6, SELENBP1, RNU6-1273P, MIR23A,
ATOX1, COPS7A, MINDY1, MIR27A, PRUNE1, EEF2K, BCKDK, MARK3, MAVS, HSD17B14, MIR24-2, BLVRB, FAM174B, LRTOMT, PROC, CASC11, GANAB, TEX19, HSPA14, SETD5, FBRS, KXD1, ZSWIM1, SNORD46, ICAM3,
MIR328, SPEF1, C19orf81, VAMP8, KAT7, HCG14, GGCX, CDNF, RNU6-450P, STK16, RN7SL2, GLB1L, HYAL2, EFNA1, WBP2, SNORD35B, FAM117A, PKD2L1, MIR200CHG, MVP, ZNF394, TRIM47, BCDIN3D, RIN1, SNORD30,
RNU4-39P, UBL5, TTC6, SNORA64, FBXL12, FOXA1, SNAI3-AS1, MVD, MICA, C1QTNF5, MIR6803, NFATC2IP, SPTBN4, SNORD55, CCND2-AS1, CFAP184, GABARAP, SECISBP2, TMBIM1, WIPI1, MIR1244-1, ARHGDIA, PIM3, PLA2G15, CTSA,
ZNF341, KCNK7, MIR200C, MIR6719, UNG, ZNF276, GIPR, THUMPD3-AS1, VKORC1, NEURL2, PXN-AS1, RPLP0, MIR7974, NINJ1, ZKSCAN5, AEN, SPATA25, PSMB11, EFNA4, TGM1, PLXNB1, PI4K2A, H2BC26, MAP3K6, LINC01149,
GOLT1A, ANKRD9, RAB11B, VPS9D1, RN7SL390P, YWHAZ, BCL2L11, TPD52L2, MIR7113, HM13, SWSAP1, REX1BD, RGL2, NARF, ZNF367, GPR3, GCDH, H2AC25, MIR141, LETM2, GET3, C5AR2, RPS8, ZBTB5, DUSP28,
POLD4, SNORA10, LSMEM2, MIR4999, RAP2B, ACAD9, HCP5, ODC1, SNORD4B, ZNF295-AS1, KLF1, RAB11B-AS1, RNU2-61P, S100A2, HOOK2, NASP, MIR4442, HYAL3, NAA80, TOP2B, MIR21, SNORD28, ALOXE3, SNORD42A, VPS26C,
FBXL15, CCDC57, HYAL1, ZBTB21, ALDH3B1, SHMT2, UAP1L1, CD164L2, ATP5MC2, C2CD2L, RN7SL385P, DERL2, MIS12, PGP, SYT5, CD2BP2, ANTKMT, TADA2B, GREB1, ZNF839, SNAI1, WEE1, ALKBH2, GPT, MIR194-2HG,
KRABD1, PTPN13, MAPK10, RN7SL566P, SNORD27, INTS1, MIR194-2, POLR2E, MIR192, LRRC24, ATP6AP1, ISG20, AGFG2, ARMC1, MIR4691, SCAF1, SNORD4A, SLC38A3, PER2, TTC8, EHD1, KCNK4, INTS10, LRRC45, ABHD16B,
RAD23A, FCN3, BTBD18, SNORD26, MYADM, RNF169, MISP, PTPRH, CHRDL2, NCKIPSD, UQCRHL, E2F6, SERPINF2, RN7SKP239, TSPAN10, FMC1-LUC7L2, TMEM97, SNORA80B, RNPEPL1, ORMDL3, SNORD25, MIR6821, PSD, MIR6750, GABARAPL2,
MIR6802, TNFAIP8, LINC02255, CEP120, RPUSD2, PRR14, TMEM147, DCP2, GSG1L2, CENPX, SNHG1, GLP2R, DLX2, ATRX, EML2-AS1, MIR3153, RASSF1-AS1, YPEL2, DLX2-DT, STPG3, KAT8, MIR6749, TRIB1, PSMB5, MIR150,
IFRD2, LUC7L2, SLC3A2, SLC7A6, SLC50A1, C2orf92, CCDC32, TMEM147-AS1, ACTR1B, PRR15L, RN7SL513P, ATG2A, CCDC13, INKA2-AS1, NR1H3, ESCO1, ATP5MC1, WIPF2, RRAS, INTS5, TMEM238, MOAP1, PLEKHG6, LYSET, ESRP2,
SREBF1, CKS2, PPP2R5B, ACP2, RNF26, IKZF4, GTF2I, C6orf62, UPK1A-AS1, TRNP1, KREMEN2, ARVCF, PIDD1, CBX8, FXR2, BRICD5, FADS1, COXFA4L2, RPL36AL, CTNND1, RNU4-8P, SARAF, SNORD3J, ANKMY1, RPLP2,
COL9A3, UPK1A, TANGO2, MGAT2, SNHG15, PHF5A, LINC01629, MAST1, MIR4738, SNORA9, EHMT2, LINC00449, RPL28, HJV, TCF19, C2, OGFR-AS1, GADD45GIP1, AIP, UNK, SNORA80C, RNU4-92P, YIPF3, LAMTOR1, RABL3,
OSTF1, H1-10-AS1, GTF2E1, RAB13, OGFR, SPIRE2, CAMTA1, DDX10, VGF, MAN1B1-DT, CLCF1, GOLIM4, C19orf25, MAN1B1, SNORD42B, ITGA7, DLX1, BLOC1S1, PAN2, CSH2, IL23A, SS18L2, DCAF5, NMRK1, DAD1,
APC2, S100A16, PHGR1, TMPO-AS1, YPEL3, PRSS53, VPS11, SHBG, CAMTA1-DT, IRF3, BCL2L12, FMC1, LINC01232, TUBG2, CCHCR1, GMFB, PTEN, NR2F6, TMPO, ACOXL-AS1, MIR3158-1, LINC01977, TAOK2, TRIR, SYT3,
NABP1, LINC00963, ACO2, LETMD1
